Dracunculiasis
Homo sapiens, Enrichr library Rare Diseases AutoRIF Gene Lists

Set type: genes associated with a disease
Resource: https://amp.pharm.mssm.edu/geneshot/

Genes (16):
- AGA (aspartylglucosaminidase)
- BAD (BCL2 associated agonist of cell death)
- CHAD (chondroadherin)
- DAO (D-amino acid oxidase)
- DDT (D-dopachrome tautomerase)
- FAU (FAU ubiquitin like and ribosomal protein S30 fusion)
- GAA (alpha glucosidase)
- ITCH (itchy E3 ubiquitin protein ligase)
- MAL (mal, T cell differentiation protein (MAL blood group))
- MARS1 (methionyl-tRNA synthetase 1)
- NEB (nebulin)
- PALM (paralemmin)
- PIP (prolactin induced protein)
- SELL (selectin L)
- SRI (sorcin)
- STH (saitohin)
